# anaerobic growth: increased

Organism: Saccharomyces cerevisiae S288C
Source: Saccharomyces Genome Database phenotype annotations

Growth in the absence of oxygen.

Genes whose perturbation gives this phenotype (3):
- LHP1 (tRNA maturation protein LHP1): reduction of function, systematic mutation set PMID:34663920
- RRT14 (Rrt14p): reduction of function, systematic mutation set PMID:34663920
- SNF1 (AMP-activated serine/threonine-protein kinase catalytic subunit SNF1): reduction of function, systematic mutation set PMID:34663920
